Set: Leucine
Organism: Homo sapiens
Source: Enrichr library PhenGenI Association 2021
Set type: genes mapped to variants associated with a trait
Resource: https://www.ncbi.nlm.nih.gov/gap/phegeni

Genes (44):
- ADGRL2 (adhesion G protein-coupled receptor L2)
- ALMS1-IT1 (ALMS1 intronic transcript 1)
- ATP5F1CP1 (ATP synthase F1 subunit gamma pseudogene 1)
- CADPS (calcium dependent secretion activator)
- CASC20 (cancer susceptibility 20)
- CCDC178 (coiled-coil domain containing 178)
- CCL28 (C-C motif chemokine ligand 28)
- CDH4 (cadherin 4)
- CDKN3 (cyclin dependent kinase inhibitor 3)
- CNTN1 (contactin 1)
- COMMD10 (COMM domain containing 10)
- DAB2IP (DAB2 interacting protein)
- DGKH (diacylglycerol kinase eta)
- EIF4EBP2P3 (eukaryotic translation initiation factor 4E binding protein 2 pseudogene 3)
- FGFR3P3 (fibroblast growth factor receptor 3 pseudogene 3)
- GTF2E2 (general transcription factor IIE subunit 2)
- HMGB3P19 (high mobility group box 3 pseudogene 19)
- HMGB3P23 (high mobility group box 3 pseudogene 23)
- ISM1 (isthmin 1)
- KC6 (keratoconus gene 6)
- KIF13B (kinesin family member 13B)
- KRT8P21 (keratin 8 pseudogene 21)
- LINC00301 (long independently transcribed non-coding RNA 301)
- LINC01163 (long independently transcribed non-coding RNA 1163)
- LINC01243 (long independently transcribed non-coding RNA 1243)
- LRRIQ3 (leucine rich repeats and IQ motif containing 3)
- MBL2 (mannose binding lectin 2)
- MGMT (O-6-methylguanine-DNA methyltransferase)
- MIR548AG2 (microRNA 548ag-2)
- MS4A13 (membrane spanning 4-domains A13)
- MTND4P13 (MT-ND4 pseudogene 13)
- NAT8 (N-acetyltransferase 8 (putative))
- NRG1 (neuregulin 1)
- POU3F2 (POU class 3 homeobox 2)
- PRKCE (protein kinase C epsilon)
- RBMX2P4 (RBMX2 pseudogene 4)
- RPL17P45 (ribosomal protein L17 pseudogene 45)
- RPL26P21 (ribosomal protein L26 pseudogene 21)
- RPS28P8 (ribosomal protein S28 pseudogene 8)
- SLCO5A1 (solute carrier organic anion transporter family member 5A1)
- THAP12P3 (THAP domain containing 12 pseudogene 3)
- TTLL11 (tubulin tyrosine ligase like 11)
- ZNF213 (zinc finger protein 213)
- ZNF213-AS1 (ZNF213 antisense RNA 1)
